cortical endoplasmic reticulum
Rattus norvegicus, Gene Ontology annotations

A cortical network of highly dynamic tubules that are juxtaposed to the plasma membrane and undergo ring closure and tubule-branching movements.

Identifier: GO:0032541
Synonyms: cortical ER
Parent terms: is a endoplasmic reticulum tubular network; part of cell cortex
Aspect: cellular component
Evidence codes: IBA biological aspect of ancestor; IEA electronic annotation; ISO sequence orthology; ISS sequence or structural similarity

Genes annotated directly (2):
- C2cd2l (C2CD2-like): located in, IEA; ISO
- Stimate (STIM activating enhancer): is active in, IBA | located in, ISS

Genes annotated directly: located in, ISO (5):
- Asph (aspartate-beta-hydroxylase)
- Emd (emerin)
- Osbpl8 (oxysterol binding protein-like 8)
- Stim1 (stromal interaction molecule 1)
- Tmem201 (transmembrane protein 201)
